Organism: Homo sapiens
Source: Harmonizome dataset COSMIC Cell Line Gene CNV Profiles
Set type: cell line
Association: gene-cell line associations by copy number variation of gene across cell lines
Measurement: copy number variation by microarray

High copy number (249):
HTATSF1P2, NQO2, BTN2A1, MIR3691, DCDC2, CTF1, HSD3B7, BCL7C, KAAG1, ORAI3, PHKG2, GPLD1, BTN2A2, BLOC1S5-TXNDC5, ZNF668, H4C6, PRR14, H4C8, ZNF629, BTN1A1, H2AC4, ABT1, TXNDC5, FAM50B, MIR762,
SRCAP, H4C7, H2BC10, H2BC9, STX4, LOC285819, KU-MEL-3, PPP1R3G, BTN2A3P, LY86-AS1, BLOC1S5, SETD1A, ZNF646, VKORC1, FBRS, LOC100862671, HMGN4, H2BC3, PRSS53, NRSN1, H3C2, H3C3, H3C1, H3C8, HCG11,
PIP5K1P1, FBXL19-AS1, F13A1, MIR4519, H4C1, RIPK1, LYRM4, NRN1, IRF4, FARS2, LOC730183, RNF40, H1-2, H1-1, IMPG1, LOC100507194, TUBB2A, MRS2, PXDC1, BPHL, TUBB2B, SERPINB6, PSMG4, TRIM38, CDYL,
MYO6, CAGE1, BTN3A2, HUS1B, SSR1, RPP40, H4C2, BTN3A3, STX1B, CFAP119, SLC22A23, BTN3A1, FBXL19, SMIM13, WRNIP1, ELOVL2, FAM217A, EXOC2, PRSS36, CLUHP3, ARMC5, GMNN, ZNF267, CARMIL1, H2BC1,
PYDC1, C6orf52, TMEM14B, TMEM14C, LY86, C6orf62, LINC00518, SYCP2L, SLC5A2, ERVFRD-1, MAK, KAT8, KRABD5, PAK1IP1, KIAA0319, EEF1E1, H2AC1, ECI2, CMAHP, TRIM72, SCGN, PRSS8, ZNF843, FUS, PRP4K,
TDP2, MYLIP, ACOT13, MIR4639, MYLK4, SCARNA27, TGFB1I1, DSP, LINC01600, TFAP2A, ITGAX, RREB1, MIR5689, PYCARD, MIR4645, COX6A2, NEDD9, BCKDK, SERPINB1, RIOK1, SLC17A1, ITGAM, SLC17A4, H2AC2P, AHSP,
GCNT2, TEX56P, SLC17A2, SLC17A3, SERPINB9, ALDH5A1, RUSF1, YBX3P1, SNRNP48, GCM2, ITGAD, RNF144B, EDN1, ZNF322, KDM1B, TMEM170B, HIVEP1, NHLRC1, GMPR, ATXN1, DEK, TPMT, MIR548A1, GFOD1, OFCC1,
RIPOR2, STMND1, SIRT5, CAP2, SLC35B3, RNF182, NUP153, CD83, MBOAT1, RBM24, MCUR1, ADTRP, FAM8A1, LOC100506207, RANBP9, KIF13A, HULC, NOL7, ID4, TBC1D7, LOC100130357, SOX4, HDGFL1, PRL, E2F3,
SNORA67, H4C5, H3C4, H2BC7, H2AC7, H1-4, H2BC5, H2BC8, H3C6, H3C7, H2AC6, H2AC8, H1-3, H2BC6, HFE, MIR4759, H1-6, H4C3, H4C4, H2BC4, ADAMTS5, GMDS, LOC390705, SLC6A10P, FOXC1,
TP53TG3B, TP53TG3, BMP6, HERC2P4, TP53TG3D, FOXF2, FOXQ1, LINC00314, LINC00113, LOC285768, ELOVL2-AS1, SNORA30, DUSP22, IGH, USP16, LINC00161, HEMK2, RWDD2B, LTN1, JARID2, DTNBP1, PHACTR1, CDKAL1, SNORD112

Low copy number (15):
MGC45800, TENM3, APOBEC3A_B, APOBEC3B, ATAD1, CFL1P1, KLLN, PTEN, NPAS3, KRTAP9-6, UGT2B28, GSTT4, LOC391322, GSTTP2, GSTT1

Gene set: NO-10
